Relations of Homo sapiens RNA5SP53 in curated interaction databases, through Pathway Commons

RNA5SP53 interacts with RIGI (BioGRID) [PMID 32513696].